DOLK (Homo sapiens): relations recorded in curated interaction databases

DOLK interacts with APLNR (IntAct/BioGRID) [PMID 28514442, 33961781]; APPBP2 (IntAct/BioGRID) [PMID 32296183]; ATF2 (BIND) [PMID 15546613]; ATP13A3 (BioGRID) [PMID 33961781]; BTNL9 (BioGRID) [PMID 33961781]; CCR6 (BioGRID) [PMID 33961781]; CD274 (IntAct/BioGRID) [PMID 26186194, 28514442, 33961781]; CD63 (BioGRID) [PMID 33961781]; CD79A (IntAct/BioGRID) [PMID 32296183]; CHODL (IntAct/BioGRID) [PMID 32296183]; CMKLR1 (BioGRID) [PMID 33961781]; CREB3 (IntAct/BioGRID) [PMID 21516116]; CREB3L1 (IntAct/BioGRID) [PMID 32296183]; CRELD1 (BioGRID) [PMID 33961781]; E2F1 (BIND) [PMID 11799067]; E2F4 (BIND) [PMID 11799067, 15525513, 15782160]; EDA (IntAct/BioGRID) [PMID 25416956, 32296183]; ERGIC3 (IntAct/BioGRID) [PMID 26186194, 28514442, 33961781]; FAM209A (IntAct/BioGRID) [PMID 32296183]; FNDC9 (IntAct/BioGRID) [PMID 32296183]; FPR2 (IntAct/BioGRID) [PMID 28514442, 33961781]; GALNT8 (BioGRID) [PMID 32296183]; GJA8 (IntAct/BioGRID) [PMID 32296183]; GPR17 (BioGRID) [PMID 33961781]; GPX8 (IntAct/BioGRID) [PMID 32296183].
DOLK interacts with HSCB (IntAct/BioGRID) [PMID 28380382]; JUN (BIND) [PMID 15546613]; KCNA1 (IntAct/BioGRID) [PMID 32296183]; KCNA10 (IntAct/BioGRID) [PMID 32296183]; KCNA2 (BioGRID) [PMID 33961781]; KCNA3 (IntAct/BioGRID) [PMID 26871637, 32296183]; KCNA5 (IntAct/BioGRID) [PMID 28514442, 33961781]; KCNA6 (IntAct/BioGRID) [PMID 26186194, 28514442, 32296183, 33961781]; KIR2DL4 (BioGRID) [PMID 33961781]; KLRG2 (BioGRID) [PMID 33961781]; LRRC4C (IntAct/BioGRID) [PMID 28514442, 32296183, 33961781]; MECP2 (BIND) [PMID 14633992]; NCOR1 (BIND) [PMID 15729358]; NCOR2 (BIND) [PMID 15729358]; OCIAD1 (BioGRID) [PMID 33961781]; OPALIN (BioGRID) [PMID 33961781]; PDE3A (BioGRID) [PMID 33961781]; PIAS2 (BIND) [PMID 15580267]; POLR2A (BIND) [PMID 15899964]; RBL2 (BIND) [PMID 15525513]; SLC18A2 (BioGRID) [PMID 33961781]; SLC22A4 (BioGRID) [PMID 33961781]; SLC2A12 (IntAct/BioGRID) [PMID 28514442, 33961781]; SLC7A14 (BioGRID) [PMID 33961781]; SLC7A6 (IntAct/BioGRID) [PMID 32296183].
DOLK interacts with STUM (BioGRID) [PMID 33961781]; SYNPR (IntAct/BioGRID) [PMID 32296183]; TAF1 (BIND) [PMID 15899964]; TMEM171 (IntAct/BioGRID) [PMID 28514442, 33961781]; TMEM45B (IntAct/BioGRID) [PMID 32296183]; TMEM63A (BioGRID) [PMID 33961781]; TMEM80 (IntAct/BioGRID) [PMID 32296183]; TNFRSF1A (IntAct/BioGRID) [PMID 28514442, 33961781]; TPRA1 (IntAct/BioGRID) [PMID 28514442, 33961781]; UBQLN1 (BioGRID) [PMID 26871637]; VSIR (IntAct/BioGRID) [PMID 32296183].